Gene list: NCI-H2452
Species: Homo sapiens
Database: Harmonizome dataset Klijn et al., Nat. Biotechnol., 2015 Cell Line Gene Mutation Profiles
Description: disease: mesothelioma (Cell Line Ontology, CLO_0008077)
Set type: cell line
Association: gene-cell line associations by mutation of gene in cell line
Measurement: single nucleotide polymorphism by microarray

Genes (46):
PIEZO1, GNPAT, ENO2, BACE2, MRS2, ZNF503, RCC1L, CABLES1, MYO9B, NUAK1, HARS2, CDC42BPA, POT1, TMEM181, PHYKPL, DOCK6, ZNF791, PEX10, TYK2, RC3H2, MAPKAP1, TM4SF19, NME4, PXDN, CACNB3,
EIF3B, SURF4, FOXRED2, DNHD1, BAP1, B4GALT6, RABEP1, SNRPA, SIK1, IVL, PPM1F, ZNF605, ABTB2, AXIN1, VEGFA, BAHCC1, USP48, AP5Z1, SLF1, CHRD, HIP1R
